# negative regulation of microglial cell mediated cytotoxicity

Organism: Homo sapiens
Source: Gene Ontology annotations
Aspect: biological process
Evidence codes: IEA electronic annotation; ISS sequence or structural similarity

Any process that stops, prevents or reduces the frequency, rate or extent of microglial cell mediated cytotoxicity.

Genes annotated directly (1):
- CX3CR1 (C-X3-C motif chemokine receptor 1): involved in, ISS; IEA

Identifier: GO:1904150
Synonyms: down regulation of microglial cell mediated cytotoxicity; down-regulation of microglial cell mediated cytotoxicity; downregulation of microglial cell mediated cytotoxicity
Parent terms: is a negative regulation of leukocyte mediated cytotoxicity; is a negative regulation of myeloid leukocyte mediated immunity; is a regulation of microglial cell mediated cytotoxicity
Regulates: negatively regulates microglial cell mediated cytotoxicity
